Organism: Homo sapiens
Source: ChEA3 tissue library, colon
Content: genes co-expressed with the factor in samples of this tissue

Co-expressed genes (300):
TMEM216, ABHD17AP6, SPMIP6, RAP2CP1, CTD-2006C1.13, FMC1, PMS2P2, ZNF235, HNRNPA1P36, NHEJ1, EIF4BP9, CYB5D2, STYXL1, HNRNPKP4, SDR42E2, RBM14-RBM4, MKKS, RP11-97C18.1, U91328.2, CMC4, RFESD, AC037459.4, HAPLN2, SUPT20HL2, RP11-541E12.1,
RP11-209A2.1, FANCF, HIGD2B, ZBED8L, RP11-211N8.3, RPL37AP1, NLRP14, MRPL55, ZNF324B, WDR86, SPMAP2L, TEC, RP11-846F4.6, DOLPP1, CETN3, IFT43, CIMIP2B, PROCA1, DNAAF19, SAYSD1, MAGIX, PHOSPHO2, NKAPL, LNP1, ZNF528,
BLVRB, RP11-195F19.5, RP11-729L2.2, DEMA1, ANAPC15, HOXA2, BCL7B, C1orf50, DEDD, CTD-3092A11.1, RCE1, BORCS6, RELL1, SNAP47, MTERF2, TMEM60, ZNF595, RAB4B-EGLN2, ING2, CORO6, MROH8, RIBC2, PANK2, UBE2F-SCLY, ADHFE1,
ADRB2, ETV2, TMUB2, KCTD7, SLC25A41, NUDT18, CTD-2135J3.4, RP1-313L4.4, RP11-211G3.2, LAMTOR2, PPP2R3C, NOL3, YTHDF2, NUDT13, RP11-174O3.3, TSSK6, FHL5, LIN7B, HRCT1, ABHD5, CGRRF1, RP11-290H9.2, HES1, FOXO3B, SLC25A20,
HINT2, FAR2P3, AC009487.6, COQ10B, BEX4, PIAS3, KMT5C, C16orf86, STAG3L1, ZNF343, CCDC71, AC069368.3, ELP6, RABIF, NTMT1, IP6K2, COX14, TRADD, SHF, C5orf34, FRG2C, FDXACB1, CCDC142, PMS2P1, CDIP1,
C9orf43, ACTL10, R3HCC1L, ZKSCAN8P1, SMIM11B, PRKRA, SCNM1, DHRSX, HIRIP3, MED31, EEF1AKMT1, NIF3L1, SUGP1, BSCL2, FHL3, CTD-2410N18.5, OSER1, SETD9, ZNRD2, PDCD6, C11orf71, SAP30, POLR3GL, ZSCAN16, MPV17L2,
KCNAB3, METTL1, SMIM29, NOP10, COX17, ARV1, PRR34, PLA2G10, C15orf61, ZNF248, POP4, NGF, LIN37, PRSS36, ZNF570, OCEL1, EFNA4, ADPRM, INTS15, HOXA11, CASP9, SPSB1, WDR48, KRT8P43, TMEM234,
RBM42, MED30, TMEM185A, LMBRD1, NOXO1, LYSMD4, SPINK2, PRR3, RWDD3, NTRK1, TUBAL3, ACOX3, KANSL1L, LIMS3, CCDC107, SDF2, KRT84, PDCL, RBM45, CRBN, AKAP8L, GEMIN7, AC006486.9, SMPDL3A, GPR108,
LSM2, SMIM22, SDR39U1, AGTRAP, PDE6D, SMUG1, CH17-270A2.2, CNGA1, SLC25A38, SYN3, SIGIRR, ST20-MTHFS, DEAF1, ZSWIM4, SH3BGR, FTH1P10, METTL25, TPTE2P5, TIMM8A, SLC35E4, SEMA6C, TPT1P2, RP11-51L5.7, CCDC163, PRMT7,
COL8A2, ANKRD39, RAB19, POTEKP, C1QTNF12, GLB1, POLE4, H2BC20P, TMEM238L, TMEM79, C2orf42, RWDD2A, RPP25, SHPK, PMS2P4, HSD17B1, PNPLA7, SPTSSA, ZNF688, RILP, MRPS28, FRMD1, MRPS6, TSPAN7, NDUFC1,
ZBED8, C11orf52, MPZL3, RNF181, CD58, CREB3L4, RAB3A, SERF1B, MAIP1, NUDT7, BCL2L10, EGLN1P1, DPP3, RABL3, SNAPIN, ELOB, SLC26A6, GAPDHP2, NAAA, NAGLU, NCBP2AS2, KIAA0513, SHLD3, STX8, RIN2,
METTL18, EAPP, PMS2P7, PLA2G15, LINC02693, VAMP8, THAP7, RAB11B, VCPKMT, ANKRA2, TMEM8B, COMMD3-BMI1, BRMS1, RP11-514O12.4, PAOX, TTC33, CLHC1, MTHFR, SLC66A3, RP11-599B13.6, DYNLT2B, ATP5PO, ELMO3, DIO3, GDPD2

Transcription factor: ZNF821 (zinc finger protein 821)
